# negative regulation of t-circle formation

Organism: Xenopus tropicalis
Source: Gene Ontology annotations
Aspect: biological process
Evidence codes: IBA biological aspect of ancestor

Any process that stops, prevents or reduces the frequency, rate or extent of t-circle formation.

Genes annotated directly (1):
- rtel1 (regulator of telomere elongation helicase 1): involved in, IBA

Identifier: GO:1904430
Synonyms: down regulation of t-circle formation; down regulation of telomeric circle formation; down-regulation of t-circle formation; down-regulation of telomeric circle formation; downregulation of t-circle formation; downregulation of telomeric circle formation
Parent terms: is a negative regulation of DNA metabolic process; is a negative regulation of cellular component organization; is a regulation of t-circle formation
Regulates: negatively regulates t-circle formation
